cis-stilbene-oxide hydrolase activity
Xenopus tropicalis, Gene Ontology annotations

Catalysis of the reaction: cis-stilbene oxide + H2O = (+)-(1R,2R)-1,2-diphenylethane-1,2-diol.

Identifier: GO:0033961
Parent terms: is a epoxide hydrolase activity
Aspect: molecular function
Evidence codes: IEA electronic annotation

Genes annotated directly (2):
- ephx1 (epoxide hydrolase 1, microsomal (xenobiotic)): enables, IEA
- LOC105946059 (epoxide hydrolase 1): enables, IEA
